Organism: Macaca mulatta
Source: Gene Ontology annotations
Aspect: molecular function
Evidence codes: IBA biological aspect of ancestor; IEA electronic annotation

Genes annotated directly (1):
- RNF111 (ring finger protein 111): enables, IBA; IEA

Genes annotated directly: enables, IEA (4):
GCNA, SIMC1, SOBP, RNF4

GO term: SUMO polymer binding
Binding to a polymer of the small ubiquitin-like protein SUMO.
Identifier: GO:0032184
Synonyms: Smt3 polymer binding
Parent terms: is a SUMO binding
